Organism: Mus musculus
Source: miEAA, GO Annotations indirect mature

microRNAs (5):
- mmu-miR-122-5p
- mmu-miR-149-5p
- mmu-miR-15a-5p
- mmu-miR-34b-5p
- mmu-miR-541-5p

microRNA set: fructose-bisphosphate aldolase activity (GO:0004332)
